Relations of Homo sapiens NPC2 in MSigDB transcription factor motif sets, through Pathway Commons

NPC2 has its expression controlled by ITGAL; LEF1; SP1.